Organism: Schizosaccharomyces pombe
Source: PomBase single-locus phenotype annotations (part 1 of 4)

Genes whose perturbation gives this phenotype (1111):
- abo1: abo1delta (deletion, cell growth assay) PMID:26791325; abo1delta (deletion, cell growth assay) PMID:37787768; abo1delta (deletion, cell growth assay) PMID:26582768
- abp2: abp2delta (deletion, cell growth assay) PMID:37787768
- abz2: abz2delta (deletion, cell growth assay) PMID:37787768
- aca1: aca1delta (deletion, cell growth assay) PMID:34984977
- acb1: acb1delta (deletion, cell growth assay) PMID:37787768
- ace2: ace2delta (deletion, cell growth assay) PMID:37787768
- acl1 (ATP citrate synthase subunit 1): acl1delta (deletion, cell growth assay) PMID:37787768
- ada1: ada1delta (deletion, cell growth assay) PMID:26791325
- ada2 (SAGA complex subunit Ada2): ada2delta (deletion, cell growth assay) PMID:26791325; ada2delta (deletion, cell growth assay) PMID:37787768
- ade10: ade10delta (deletion, cell growth assay) PMID:37787768
- ade2 (adenylosuccinate synthetase Ade2): ade2delta (deletion, cell growth assay) PMID:37787768
- ade4: ade4delta (deletion, cell growth assay) PMID:37787768
- ade5: ade5delta (deletion, cell growth assay) PMID:37787768
- ade7: ade7delta (deletion, cell growth assay) PMID:37787768
- ade8: ade8delta (deletion, cell growth assay) PMID:37787768
- ade9: ade9delta (deletion, cell growth assay) PMID:23173672; ade9delta (deletion, cell growth assay) PMID:37787768
- adh1: adh1delta (deletion, cell growth assay) PMID:34984977
- adh4: adh4delta (deletion, cell growth assay) PMID:34984977; adh4delta (deletion, cell growth assay) PMID:23173672
- adn2: adn2delta (deletion, cell growth assay) PMID:23173672
- agn1: agn1delta (deletion, cell growth assay) PMID:37787768
- agn2: agn2delta (deletion, cell growth assay) PMID:37787768
- ago1 (argonaute): ago1delta (deletion, cell growth assay) PMID:37787768
- aim21: aim21delta (deletion, cell growth assay) PMID:37787768
- aim22: aim22delta (deletion, cell growth assay) PMID:37787768
- aip1: aip1delta (deletion, cell growth assay) PMID:37787768
- air1 (TRAMP complex zinc knuckle subunit Air1): air1delta (deletion, cell growth assay) PMID:37787768
- akr1: akr1delta (deletion, cell growth assay) PMID:23173672
- alg12: alg12delta (deletion, cell growth assay) PMID:23173672
- alg14: alg14delta (deletion, cell growth assay) PMID:37787768
- alg3: alg3delta (deletion, cell growth assay) PMID:37787768
- alm1: alm1delta (deletion, cell growth assay) PMID:23173672; alm1delta (deletion, cell growth assay) PMID:37787768; alm1delta (deletion, cell growth assay) PMID:38917328
- alp13: alp13delta (deletion, cell growth assay) PMID:12773392; alp13delta (deletion, cell growth assay) PMID:17450151
- alp14: alp14delta (deletion, cell growth assay) PMID:37787768
- alp31: alp31delta (deletion, cell growth assay) PMID:37787768
- alp7: alp7delta (deletion, cell growth assay) PMID:37787768
- aly1: aly1delta (deletion, cell growth assay) PMID:37787768
- amo1: amo1delta (deletion, cell growth assay) PMID:37787768
- ams2: ams2delta (deletion, cell growth assay) PMID:25552606
- amt3: amt3delta (deletion, cell growth assay) PMID:23173672
- ani1: ani1delta (deletion, cell growth assay) PMID:37787768
- ank1 (ankyrin repeat-containing protein): ank1delta (deletion, cell growth assay) PMID:34984977
- aph1 (bis(5'-nucleosidyl)-tetraphosphatase): aph1delta (deletion, cell growth assay) PMID:37787768
- apl2: apl2delta (deletion, cell growth assay) PMID:37787768
- apl4: apl4delta (deletion, cell growth assay) PMID:37787768
- apl5: apl5delta (deletion, cell growth assay) PMID:26791325
- apl6: apl6delta (deletion, cell growth assay) PMID:26791325
- apm4: apm4delta (deletion, cell growth assay) PMID:37787768
- apn2: apn2delta (deletion, cell growth assay) PMID:37787768; apn2delta (deletion, cell growth assay) PMID:18270439; apn2delta (deletion, competitive growth assay) PMID:30148840; 4 more
- apq12: apq12delta (deletion, cell growth assay) PMID:37787768
- arb1: arb1delta (deletion, cell growth assay) PMID:37787768
- arb2: arb2delta (deletion, cell growth assay) PMID:37787768
- are2: are2delta (deletion, cell growth assay) PMID:23173672; are2delta (deletion, cell growth assay) PMID:37787768
- arf6 (ADP-ribosylation factor-like protein Arf6): arf6delta (deletion, cell growth assay) PMID:37787768
- arg12: arg12delta (deletion, cell growth assay) PMID:37787768
- arg41: arg41delta (deletion, cell growth assay) PMID:37787768
- arg6: arg6delta (deletion, cell growth assay) PMID:37787768
- arp42: arp42delta (deletion, cell growth assay) PMID:26791325; arp42delta (deletion, cell growth assay) PMID:37787768
- arp5: arp5delta (deletion, cell growth assay) PMID:26791325; arp5delta (deletion, cell growth assay) PMID:37787768
- arp6: arp6delta (deletion, cell growth assay) PMID:37787768
- arp8: arp8delta (deletion, cell growth assay) PMID:26791325; arp8delta (deletion, cell growth assay) PMID:37787768
- arz1 (armadillo repeat-containing zfs1 target protein 1): arz1delta (deletion, cell growth assay) PMID:23173672
- asc1: asc1delta (deletion, cell growth assay) PMID:37787768
- ase1: ase1delta (deletion, cell growth assay) PMID:26791325; ase1delta (deletion, cell growth assay) PMID:37787768
- asf1: asf1-33 (amino_acid_mutation, Not assayed or wild type, cell growth assay) PMID:22291963; asf1-33 (amino_acid_mutation, Not assayed or wild type, gel electrophoresis) PMID:31584934; asf1-1 (amino_acid_mutation, Not assayed or wild type, Other) PMID:21211723
- asp1: asp1delta (deletion, cell growth assay) PMID:37787768
- atd1: atd1delta (deletion, cell growth assay) PMID:26791325; atd1delta (deletion, cell growth assay) PMID:37787768
- atd3: atd3delta (deletion, cell growth assay) PMID:23173672
- atg101: atg101delta (deletion, cell growth assay) PMID:23173672
- atg20: atg20delta (deletion, cell growth assay) PMID:34984977
- atg22 (vacuolar amino acid transmembrane transporter Atg22): atg22delta (deletion, cell growth assay) PMID:37787768
- atg24: atg24delta (deletion, cell growth assay) PMID:37787768
- atg44: atg44delta (deletion, cell growth assay) PMID:37787768
- ath1 (ataxin-2-like protein): ath1delta (deletion, cell growth assay) PMID:37787768
- atp1: atp1delta (deletion, cell growth assay) PMID:37787768
- atp11: atp11delta (deletion, cell growth assay) PMID:37787768
- atp16: atp16delta (deletion, cell growth assay) PMID:37787768
- atp17: atp17delta (deletion, cell growth assay) PMID:37787768
- atp2: atp2delta (deletion, cell growth assay) PMID:37787768
- atp20: atp20delta (deletion, cell growth assay) PMID:37787768
- atp25: atp25delta (deletion, cell growth assay) PMID:37787768
- atp4: atp4delta (deletion, cell growth assay) PMID:37787768
- atp7: atp7delta (deletion, cell growth assay) PMID:37787768
- aut12: mon1delta (deletion, cell growth assay) PMID:34984977
- azr1: azr1delta (deletion, cell growth assay) PMID:37787768
- bcs1: bcs1delta (deletion, cell growth assay) PMID:37787768
- bdf1: bdf1delta (deletion, cell growth assay) PMID:22095079
- bem46 (palmitoyl-(protein) hydrolase): bem46delta (deletion, cell growth assay) PMID:34984977
- bot1 (mitochondrial ribosomal protein subunit S45): bot1delta (deletion, cell growth assay) PMID:34984977
- bqt3: bqt3delta (deletion, cell growth assay) PMID:37787768
- bqt4: bqt4delta (deletion, cell growth assay) PMID:37787768
- brc1: brc1-K681M (amino_acid_mutation, Not assayed or wild type, cell growth assay) PMID:20094029; brc1-K681M (amino_acid_mutation, Not assayed or wild type, cell growth assay) PMID:28922417; brc1-H278G,Y279F,P280G (amino_acid_mutation, Overexpression, cell growth assay) PMID:30348841; 11 more
- brl2: brl2delta (deletion, cell growth assay) PMID:37787768
- bst1: bst1delta (deletion, cell growth assay) PMID:37787768
- btf3: btf3delta (deletion, cell growth assay) PMID:37787768
- bub1: bub1delta (deletion, cell growth assay) PMID:15821139; bub1delta (deletion, cell growth assay) PMID:37787768
- caa1: caa1delta (deletion, cell growth assay) PMID:37787768
- caf1: caf1delta (deletion, cell growth assay) PMID:19264558; caf1delta (deletion, cell growth assay) PMID:25375137; caf1delta (deletion, cell growth assay) PMID:37787768
- cay1: cay1delta (deletion, cell growth assay) PMID:26791325; cay1delta (deletion, cell growth assay) PMID:37787768
- cbf11: cbf11delta (deletion, cell growth assay) PMID:37787768
- cbp1: cbp1delta (deletion, cell growth assay) PMID:25795664
- cbp3 (ubiquinol cytochrome-c reductase assembly protein Cbp3): cbp3delta (deletion, cell growth assay) PMID:37787768
- cbp8 (protein Cbp8): cbp8delta (deletion, cell growth assay) PMID:37787768
- ccc2: ccc2delta (deletion, cell growth assay) PMID:37787768
- cch1: cch1delta (deletion, cell growth assay) PMID:23173672
- ccq1: ccq1delta (deletion, cell growth assay) PMID:37787768
- ccr4: ccr4delta (deletion, cell growth assay) PMID:26791325
- cdc1: cdc1-P13 (amino_acid_mutation, Not assayed or wild type, cell growth assay) PMID:8887553
- cdc10: cdc10-S732A (amino_acid_mutation, Not assayed or wild type, cell growth assay) PMID:24006488; cdc10-S720A,S732A (amino_acid_mutation, Not assayed or wild type, cell growth assay) PMID:24006488; cdc10-2E (amino_acid_mutation, Not assayed or wild type, cell growth assay) PMID:19750219; 1 more
- cdc18: cdc18-K46 (unknown, Not assayed or wild type, cell growth assay) PMID:21971174
- cdc2: cdc2-Y15F (amino_acid_mutation, Not assayed or wild type, cell growth assay) PMID:15297457
- cdc20: cdc20-deltaN-term (partial_amino_acid_deletion, Not assayed or wild type, cell growth assay) PMID:11416129; cdc20-P287R (amino_acid_mutation, Not assayed or wild type, cell growth assay) PMID:34228709
- cdc25: cdc25+ (wild_type, Overexpression, cell growth assay) PMID:15297457; cdc25-9A (amino_acid_mutation, Not assayed or wild type, microscopy) PMID:10523629
- cdc27 (DNA polymerase delta subunit Cdc27): cdc27-D3 (partial_amino_acid_deletion, Not assayed or wild type, cell growth assay) PMID:15576681; cdc27-D1 (partial_amino_acid_deletion, Not assayed or wild type, cell growth assay) PMID:15576681; cdc27(1-362) (partial_amino_acid_deletion, Overexpression, cell growth assay) PMID:10698951; 1 more
- cdr1: cdr1delta (deletion, cell growth assay) PMID:37787768
- cds1 (replication checkpoint kinase cds1): cds1-T328A (amino_acid_mutation, Not assayed or wild type, cell growth assay) PMID:19357077; cds1-T332A (amino_acid_mutation, Not assayed or wild type, cell growth assay) PMID:19357077; cds1-Y352F (amino_acid_mutation, Not assayed or wild type, cell growth assay) PMID:19357077; 7 more
- cdt2: cdt2delta (deletion, cell growth assay) PMID:19264558; cdt2delta (deletion, cell growth assay) PMID:26791325; cdt2delta (deletion, cell growth assay) PMID:37787768; 1 more
- cgi121: cgi121delta (deletion, cell growth assay) PMID:37787768
- cgs2: cgs2delta (deletion, cell growth assay) PMID:37787768
- chk1: chk1-E472D (amino_acid_mutation, Not assayed or wild type, cell growth assay) PMID:23211746; chk1delta (deletion, cell growth assay) PMID:15821139; chk1delta (deletion, cell growth assay) PMID:37787768; 12 more
- chl1: chl1delta (deletion, cell growth assay) PMID:37787768
- cho1: cho1delta (deletion, cell growth assay) PMID:37787768
- cid1: cid1delta (deletion, cell growth assay) PMID:23173672
- cid13: cid13delta (deletion, cell growth assay) PMID:37787768
- cid14: cid14delta (deletion, cell growth assay) PMID:37787768
- cif1 (calnexin independence factor Cif1): cif1delta (deletion, cell growth assay) PMID:23173672
- ckb1: ckb1delta (deletion, cell growth assay) PMID:37787768
- ckb2: ckb2delta (deletion, cell growth assay) PMID:37787768
- ckk2: ckk2delta (deletion, cell growth assay) PMID:37787768
- clg1: clg1delta (deletion, cell growth assay) PMID:34984977; clg1delta (deletion, cell viability assay) PMID:34984977; clg1delta (deletion, cell growth assay) PMID:37787768
- clp1: clp1delta (deletion, cell growth assay) PMID:37787768
- clr1: clr1delta (deletion, cell growth assay) PMID:37787768
- clr2: clr2delta (deletion, cell growth assay) PMID:37787768
- clr3: clr3delta (deletion, cell growth assay) PMID:37787768
- clr4: clr4delta (deletion, cell growth assay) PMID:34984977; clr4delta (deletion, cell growth assay) PMID:23173672
- clr5: clr5delta (deletion, cell growth assay) PMID:26791325; clr5delta (deletion, cell growth assay) PMID:37787768
- clr6: clr6-1 (amino_acid_mutation, Not assayed or wild type, cell growth assay) PMID:12773392; clr6-1 (amino_acid_mutation, Not assayed or wild type, cell growth assay) PMID:17450151; clr6-1 (amino_acid_mutation, Not assayed or wild type, cell growth assay) PMID:31262821
- cmc2: cmc1delta (deletion, cell growth assay) PMID:37787768
- cmk1: cmk1delta (deletion, cell growth assay) PMID:37787768
- cmk2: cmk2delta (deletion, cell growth assay) PMID:34984977
- cmt2: cmt2delta (deletion, cell growth assay) PMID:34984977
- cnb1: cnb1delta (deletion, cell growth assay) PMID:23173672
- cnd2: cnd2-1 (amino_acid_mutation, Not assayed or wild type, cell growth assay) PMID:12000964
- cnp3: cnp3delta (deletion, cell growth assay) PMID:37787768
- coa1: coa1delta (deletion, cell growth assay) PMID:37787768
- coa2: coa2delta (deletion, cell growth assay) PMID:37787768
- coa4: coa4delta (deletion, cell growth assay) PMID:37787768
- coa5: coa5delta (deletion, cell growth assay) PMID:37787768
- coa6: coa6delta (deletion, cell growth assay) PMID:37787768
- coq10 (ubiquinone-binding protein Coq10): coq10delta (deletion, cell growth assay) PMID:26791325; coq10delta (deletion, cell growth assay) PMID:37787768
- coq11: coq11delta (deletion, cell growth assay) PMID:37787768
- coq12: coq12delta (deletion, cell growth assay) PMID:37787768
- coq4: coq4delta (deletion, cell growth assay) PMID:26791325; coq4delta (deletion, cell growth assay) PMID:37787768
- coq5: coq5delta (deletion, cell growth assay) PMID:37787768
- coq6: coq6delta (deletion, cell growth assay) PMID:26791325; coq6delta (deletion, cell growth assay) PMID:37787768
- coq7: coq7delta (deletion, cell growth assay) PMID:26791325; coq7delta (deletion, cell growth assay) PMID:37787768
- coq8: coq8delta (deletion, cell growth assay) PMID:37787768
- cor1: cor1delta (deletion, cell growth assay) PMID:26791325; cor1delta (deletion, cell growth assay) PMID:37787768
- cox13: cox13delta (deletion, cell growth assay) PMID:37787768
- cox17: cox17delta (deletion, cell growth assay) PMID:37787768
- cox18: cox18delta (deletion, cell growth assay) PMID:37787768
- cox4: cox4delta (deletion, cell growth assay) PMID:37787768
- cox8: cox8delta (deletion, cell growth assay) PMID:37787768
- coy1: coy1delta (deletion, cell growth assay) PMID:23173672
- cph1: cph1delta (deletion, cell growth assay) PMID:37787768; cph1delta (deletion, cell growth assay) PMID:17450151
- cph2: cph2delta (deletion, cell growth assay) PMID:26791325
- cps1: cps1delta (deletion, cell growth assay) PMID:23173672
- cps3 (zinc finger protein Cps3): cps3delta (deletion, cell growth assay) PMID:34984977; cps3delta (deletion, cell growth assay) PMID:37787768
- cqd1: cqd1delta (deletion, cell viability assay) PMID:34984977; cqd1delta (deletion, cell growth assay) PMID:37787768
- crb2 (DNA repair protein): crb2-(1-520)LZ (fusion_or_chimera, Not assayed or wild type, cell growth assay) PMID:20679485; crb2-1-520 (partial_amino_acid_deletion, Not assayed or wild type, cell growth assay) PMID:20679485; crb2-1 (nucleotide_mutation, Not assayed or wild type, cell growth assay) PMID:9928931; 9 more
- csi1: csi1delta (deletion, cell growth assay) PMID:31483748
- csk1: csk1delta (deletion, cell growth assay) PMID:18231579
- csm1 (microtubule-site clamp monopolin complex subunit Csm1/Pcs1): csm1delta (deletion, cell growth assay) PMID:37787768
- csn1: csn1delta (deletion, cell growth assay) PMID:26791325; csn1delta (deletion, cell growth assay) PMID:25795664
- csn2: csn2delta (deletion, cell growth assay) PMID:26791325
- csn5: csn5delta (deletion, cell growth assay) PMID:37787768; csn5delta (deletion, cell growth assay) PMID:25795664
- csr103: csr103delta (deletion, cell growth assay) PMID:23173672
- css1: css1delta (deletion, cell growth assay) PMID:37787768
- ctf18: ctf18delta (deletion, cell growth assay) PMID:23173672; ctf18delta (deletion, cell growth assay) PMID:37787768; ctf18delta (deletion, cell growth assay) PMID:18045993
- ctf8: ctf8delta (deletion, cell growth assay) PMID:37787768
- cti1: cti1delta (deletion, cell growth assay) PMID:37787768
- cti6: cti6delta (deletion, cell growth assay) PMID:37787768
- ctp1 (CtIP family endonuclease): ctp1-30 (other, Not assayed or wild type, cell growth assay) PMID:26130711; ctp1-1 (amino_acid_mutation, Not assayed or wild type, cell growth assay) PMID:26130711; ctp1-8 (amino_acid_deletion_and_mutation, Not assayed or wild type, cell growth assay) PMID:26130711; 16 more
- ctr4: ctr4delta (deletion, cell growth assay) PMID:37787768
- ctr6: ctr6delta (deletion, cell growth assay) PMID:37787768
- cuf1: cuf1delta (deletion, cell growth assay) PMID:37787768
- cuf2: cuf2delta (deletion, cell growth assay) PMID:23173672
- cul4: cul4delta (deletion, cell growth assay) PMID:37787768; cul4delta (deletion, cell growth assay) PMID:16252005; cul4delta (deletion, cell growth assay) PMID:27168121
- cut14 (condensin complex SMC subunit Smc2): cut14-Y1 (amino_acid_mutation, Not assayed or wild type, cell growth assay) PMID:22645654
- cut8: cut8delta (deletion, cell growth assay) PMID:17178839
- cwf12: cwf12delta (deletion, cell growth assay) PMID:37787768
- cwf14: cwf14delta (deletion, cell growth assay) PMID:37787768
- cwf15: cwf15-32 (unknown, Not assayed or wild type, cell growth assay) PMID:29162938
- cwf29 (RNA-binding protein Cwf29): cwf29delta (deletion, cell growth assay) PMID:37787768
- cyc1: cyc1delta (deletion, cell growth assay) PMID:37787768
- cyk3: cyk3delta (deletion, cell growth assay) PMID:37787768
- cyp9: cyp9delta (deletion, cell growth assay) PMID:37787768
- cyr1: cyr1delta (deletion, cell growth assay) PMID:37787768
- cys2: cys2delta (deletion, cell growth assay) PMID:37787768
- dad1: dad1delta (deletion, cell growth assay) PMID:26791325
- dad2: dad2delta (deletion, cell growth assay) PMID:34984977; dad2delta (deletion, cell growth assay) PMID:26791325; dad2delta (deletion, cell growth assay) PMID:37787768
- dad3: dad3delta (deletion, cell growth assay) PMID:26791325; dad3delta (deletion, cell growth assay) PMID:37787768
- dad5: dad5delta (deletion, cell growth assay) PMID:23173672
- dap1: dap1delta (deletion, cell growth assay) PMID:37787768
- dbl1: dbl1delta (deletion, cell growth assay) PMID:22681890; dbl1delta (deletion, cell growth assay) PMID:23628481
- dbl2: dbl2delta (deletion, cell growth assay) PMID:34984977; dbl2delta (deletion, cell growth assay) PMID:23173672; dbl2delta (deletion, cell growth assay) PMID:40594858; 1 more
- dbl8 (ATP-dependent RNA helicase Dbl8): dbl8delta (deletion, cell growth assay) PMID:37787768
- dcc1: dcc1delta (deletion, cell growth assay) PMID:37787768
- dcd1 (deoxycytidylate deaminase): dcd1delta (deletion, cell growth assay) PMID:37787768; dcd1delta (deletion, cell growth assay) PMID:22927644
- dcn1: dcn1delta (deletion, cell growth assay) PMID:37787768
- ddb1: ddb1delta (deletion, cell growth assay) PMID:19264558; ddb1delta (deletion, cell growth assay) PMID:16252005; ddb1delta (deletion, cell growth assay) PMID:27098497; 3 more
- ddr48: ddr48delta (deletion, cell growth assay) PMID:23173672
- deg1: deg1delta (deletion, cell growth assay) PMID:37787768
- dep1: dep1delta (deletion, cell growth assay) PMID:23173672; dep1delta (deletion, cell growth assay) PMID:37787768
- dfp1: him1-Del6 (partial_amino_acid_deletion, Not assayed or wild type, microscopy) PMID:11402029; him1-3E (amino_acid_mutation, Not assayed or wild type, microscopy) PMID:11402029; him1-3A (amino_acid_mutation, Not assayed or wild type, cell growth assay) PMID:10409743; 2 more
- dhm1: dhm1delta (deletion, cell growth assay) PMID:37787768
- dhm2: dhm2delta (deletion, cell growth assay) PMID:37787768
- dhx29 (ATP-dependent RNA/DNA helicase): dhx29delta (deletion, cell growth assay) PMID:37787768
- did2: did2delta (deletion, cell growth assay) PMID:37787768
- dip1: dip1delta (deletion, cell growth assay) PMID:37787768
- dis2: dis2delta (deletion, cell growth assay) PMID:37787768
- dlc2 (dynein light chain Dlc2): dlc2delta (deletion, cell growth assay) PMID:23173672
- dml1: dml1delta (deletion, cell growth assay) PMID:37787768
- dna2: dna2-C1 (amino_acid_mutation, Not assayed or wild type, cell growth assay) PMID:10880469; dna2-C2 (amino_acid_mutation, Not assayed or wild type, cell growth assay) PMID:10880469
- dnt1: dnt1delta (deletion, cell growth assay) PMID:37787768
- dot2: dot2delta (deletion, cell growth assay) PMID:37787768
- dpe2: dpe2delta (deletion, cell growth assay) PMID:34984977
- dph1: dph1delta (deletion, cell growth assay) PMID:37787768
- dph3: dph3delta (deletion, cell growth assay) PMID:37787768
- dph4: dph4delta (deletion, cell growth assay) PMID:37787768
- dph5: dph5delta (deletion, cell growth assay) PMID:37787768
- dps1: dps1delta (deletion, cell growth assay) PMID:26791325
- dre4: dre4delta (deletion, cell growth assay) PMID:37787768
- dri1: dri1delta (deletion, cell growth assay) PMID:34984977; dri1delta (deletion, cell growth assay) PMID:25375137
- drp1: drp1-654 (amino_acid_mutation, Not assayed or wild type, cell growth assay) PMID:25269894
- dsc1 (ubiquitin-protein ligase E3): dsc1delta (deletion, cell growth assay) PMID:37787768
- dsc2: dsc2delta (deletion, cell growth assay) PMID:37787768
- dsc3: dsc3delta (deletion, cell growth assay) PMID:23173672; dsc3delta (deletion, cell growth assay) PMID:37787768
- dsc4: dsc4delta (deletion, cell growth assay) PMID:37787768
- dsk1: dsk1+ (wild_type, Overexpression, cell growth assay) PMID:39789818; dsk1delta (deletion, cell growth assay) PMID:39789818
- dss1: dss1delta (deletion, cell growth assay) PMID:37787768
- duo1: duo1delta (deletion, cell growth assay) PMID:26791325; duo1delta (deletion, cell growth assay) PMID:37787768
- eaf1: eaf1delta (deletion, cell growth assay) PMID:29032152
- ebs1: esl1delta (deletion, cell growth assay) PMID:23173672
- eca39: eca39delta (deletion, cell growth assay) PMID:37787768
- ecm33: ecm33delta (deletion, cell growth assay) PMID:37787768
- edc1: edc1delta (deletion, cell growth assay) PMID:37787768
- efr3: efr3delta (deletion, cell growth assay) PMID:37787768
- eif21: eif21delta (deletion, cell growth assay) PMID:23173672
- elf1: elf1delta (deletion, cell growth assay) PMID:37787768
- elg1: elg1delta (deletion, cell growth assay) PMID:37787768; elg1delta (deletion, cell growth assay) PMID:31149897; elg1delta (deletion, cell growth assay) PMID:16040599
- ell1: ell1-354-465 (partial_amino_acid_deletion, Not assayed or wild type, cell growth assay) PMID:29043956; ell1-1-465 (partial_amino_acid_deletion, Not assayed or wild type, cell growth assay) PMID:29043956; ell1delta (deletion, cell growth assay) PMID:33533152; 3 more
- elp1: elp1delta (deletion, cell growth assay) PMID:34984977
- elp3: elp3delta (deletion, cell growth assay) PMID:34984977; elp3delta (deletion, cell growth assay) PMID:37787768
- elp4: elp4delta (deletion, cell growth assay) PMID:37787768
- elp5: elp5delta (deletion, cell growth assay) PMID:37787768
- elp6: elp6delta (deletion, cell growth assay) PMID:34984977
- emc1: emc1delta (deletion, cell growth assay) PMID:37787768
- emc7: emc7delta (deletion, cell growth assay) PMID:37787768
- eme1: eme1delta (deletion, cell growth assay) PMID:19264558; eme1delta (deletion, cell growth assay) PMID:37787768; eme1delta (deletion, cell growth assay) PMID:40594858
- emi5: sdh5delta (deletion, cell growth assay) PMID:37787768
- emr1: emr1delta (deletion, cell growth assay) PMID:37787768
- eng1: eng1delta (deletion, cell growth assay) PMID:37787768
- epe1 (Jmjc domain-containing protein Epe1): epe1delta (deletion, cell growth assay) PMID:33533152
- ept1: ept1delta (deletion, cell growth assay) PMID:37787768
- erd2: erd2delta (deletion, cell growth assay) PMID:26791325
- erf2: erf2delta (deletion, cell growth assay) PMID:23173672
- erg5: erg5delta (deletion, cell growth assay) PMID:37787768
- erh1: erh1delta (deletion, cell growth assay) PMID:25552606
- eri1: eri1delta (deletion, cell growth assay) PMID:37787768
- erm1 (metallopeptidase 1): erm1delta (deletion, cell growth assay) PMID:34984977; erm1delta (deletion, cell growth assay) PMID:37787768
- erp5 (COPII-coated vesicle-associated protein Erp5/Erp6): erp5delta (deletion, cell growth assay) PMID:37787768
- erv29: erv29delta (deletion, cell growth assay) PMID:37787768
- eso1: eso1-G799D (amino_acid_mutation, Not assayed or wild type, microscopy) PMID:10779336
- ess1: ess1delta (deletion, cell growth assay) PMID:37787768
- est1: est1delta (deletion, cell growth assay) PMID:26791325; est1delta (deletion, cell growth assay) PMID:37787768
- etr1 (enoyl-acyl-carrier-protein reductase etr1): etr1delta (deletion, cell growth assay) PMID:37787768
- exg1: exg1delta (deletion, cell growth assay) PMID:37787768
- exo1: exo1delta (deletion, cell growth assay) PMID:37787768; exo1delta (deletion, cell growth assay) PMID:31563844; exo1delta (deletion, cell growth assay) PMID:17277362
- exo5: exo5delta (deletion, cell growth assay) PMID:31563844
- fab1: fab1delta (deletion, cell growth assay) PMID:37787768
- fau1: fau1delta (deletion, cell growth assay) PMID:37787768
- fbh1: fbh1delta (deletion, cell growth assay) PMID:31149897; fbh1delta (deletion, cell growth assay) PMID:40594858

Phenotype: sensitive to methyl methanesulfonate
A phenotype observed in the vegetative growth phase of the life cycle in which cells show increased sensitivity to methyl methanesulfonate. Cells stop growing (and may die) at a concentration of methyl methanesulfonate that allows wild type cells to grow.
Identifier: FYPO:0000089
Synonyms: hypersensitive to methyl methanesulfonate; sensitive to methyl methanesulfonate during vegetative growth; sensitive to methyl methanesulphonate; sensitive to MMS
Parent terms: is a sensitive to DNA damaging agents
